hypomyelination
Homo sapiens, Harmonizome dataset GeneRIF Biological Term Annotations

Set type: biological term
Association: gene-biological term associations from literature-supported statements describing functions of genes
Measurement: association by literature curation

Genes (17):
DARS1, EIF2B2, EIF2B4, EIF2B5, HSPD1, HYCC1, LAMA2, MPZ, OLIG2, PGM3, POLR3A, POLR3B, POMK, RARS1, SLC17A5, SPTAN1, TUBB4A
